Gene group: Mitochondrial rna polymerases (RNAPOL-M)
Species: Drosophila melanogaster
Database: FlyBase gene groups
Identifier: FBgg0001256
Parent terms: subgroup of Rna polymerases (RNAP)

Members (1):
- PolrMT (RNA polymerase mitochondrial)
